PE(20:3(8Z,11Z,14Z)/20:4(5Z,8Z,11Z,14Z))
Homo sapiens, Harmonizome dataset HMDB Metabolites of Enzymes

Link: http://www.hmdb.ca/metabolites/HMDB09366
Set type: metabolite
Association: protein-metabolite associations by manual literature curation
Measurement: association by literature curation

Genes (42):
- PLA2G10 (phospholipase A2 group X)
- ATP8B2 (ATPase phospholipid transporting 8B2)
- ATP8B4 (ATPase phospholipid transporting 8B4 (putative))
- PLA2G3 (phospholipase A2 group III)
- ATP8B1 (ATPase phospholipid transporting 8B1)
- NAPEPLD (N-acyl phosphatidylethanolamine phospholipase D)
- PLA2G4A (phospholipase A2 group IVA)
- ATP11A (ATPase phospholipid transporting 11A)
- PLD1 (phospholipase D1)
- PEBP1 (phosphatidylethanolamine binding protein 1)
- ATP8A1 (ATPase phospholipid transporting 8A1)
- ATP11C (ATPase phospholipid transporting 11C (ATP11C blood group))
- SELENOI (selenoprotein I)
- ATP10A (ATPase phospholipid transporting 10A (putative))
- PLSCR2 (phospholipid scramblase 2)
- ATP10B (ATPase phospholipid transporting 10B (putative))
- ABHD4 (abhydrolase domain containing 4, N-acyl phospholipase B)
- PLD2 (phospholipase D2)
- ATP9A (ATPase phospholipid transporting 9A)
- CEPT1 (choline/ethanolamine phosphotransferase 1)
- PLA2G2D (phospholipase A2 group IID)
- PLSCR4 (phospholipid scramblase 4)
- PLA2G5 (phospholipase A2 group V)
- PLA2G1B (phospholipase A2 group IB)
- ATP11B (ATPase phospholipid transporting 11B (putative))
- PLD4 (phospholipase D family member 4)
- PEBP4 (phosphatidylethanolamine binding protein 4)
- PLA2G4B (phospholipase A2 group IVB)
- ATP8A2 (ATPase phospholipid transporting 8A2)
- PLA2G12B (phospholipase A2 group XIIB)
- ATP8B3 (ATPase phospholipid transporting 8B3)
- PISD (phosphatidylserine decarboxylase)
- PEMT (phosphatidylethanolamine N-methyltransferase)
- PLTP (phospholipid transfer protein)
- PLA2G2E (phospholipase A2 group IIE)
- PLSCR1 (phospholipid scramblase 1)
- PLSCR3 (phospholipid scramblase 3)
- ATP10D (ATPase phospholipid transporting 10D (putative))
- PLSCR5 (phospholipid scramblase family member 5)
- PLD3 (phospholipase D family member 3)
- PLA2G2F (phospholipase A2 group IIF)
- PLA2G6 (phospholipase A2 group VI)
